GO term: spliceosomal snRNP assembly
Species: Caenorhabditis elegans
Database: Gene Ontology annotations
Description: The aggregation, arrangement and bonding together of one or more snRNA and multiple protein components to form a ribonucleoprotein complex that is involved in formation of the spliceosome.
Identifier: GO:0000387
Parent terms: is a protein-RNA complex assembly; part of mRNA splicing, via spliceosome
Child terms with annotated genes: spliceosomal tri-snRNP complex assembly (4)
Aspect: biological process
Evidence codes: IBA biological aspect of ancestor; IEA electronic annotation

Genes annotated directly (1):
- snrp-3 (U1 small nuclear ribonucleoprotein C): involved in, IEA

Genes annotated directly: involved in, IBA (7):
C24H11.5, D1007.4, F40F8.11, lsm-4, mel-46, snr-4, snr-6

Genes annotated directly: involved in, IEA; IBA (4):
- F10E9.5 (uncharacterized protein)
- smi-1 (Gem-associated protein 2)
- snr-1 (Small nuclear ribonucleoprotein Sm D3)
- snr-3 (Sm domain-containing protein;putative small nuclear ribonucleoprotein Sm D1)

Further genes annotated to more specific terms (4):
teg-1, B0205.15, prp-31, prp-6
